# Tbx4 (T-box 4)

Organism: Mus musculus
Source: TFLink, small- and large-scale evidence

Targets (139):
Rdm1 Lsm7 Pold3 Ccng2 Hoxa7 Klhdc3 Arid1a Itprip Syne2 Ubl3 Calm2 Ppip5k2 Glul Atg13 Slx4ip Tenm3 Eva1b Shox2 Sema6a Tmem52b Arl2 Fzd2 Sulf1 Ccpg1 Dapk3
Dgkz Scube3 Wnt11 Fgfr2 Zfp142 Chd2 Gm10722 Rbm25 Mrpl12 Abraxas2 Amdhd2 Gm21738 Scamp3 Sppl2b Bcs1l Bmpr1b Gm10801 Gtf3c6 Nhlrc3 Nfkb1 Spata31e2 Mkks P4ha2 Azi2 Gabarap
Mmaa Eapp Pop7 Col9a1 Ccdc97 Zfat 2810408A11Rik Galnt5 Wdr24 Meis2 Rsrp1 Vps51 Pde4d Tmem132a Hoxd8 Tbx4 Adnp Cacnb2 Gng8 Akap13 Pcyt1a Lmln Ttc39d Tuba1a Psen1
Rsrc1 Dnaaf5 Rsbn1 Nat10 Smc5 Zc3h6 Vgll4 Srsf7 AA474408 Calm3 Riiad1 Litaf Tex14 Scfd1 Rhobtb1 Rpl27 Trip12 Rex1bd Rab5b Efnb3 Uck2 Grid2ip Poldip3 Mynn Grcc10
Proser1 Igf2bp3 Polg2 Gpx1 Epn1 Mov10 Neurl4 Rasgef1b Specc1 Calm1 Cul4b Usf3 Cenpu Klf7 Dnajb5 Sirt7 Sesn1 Pierce2 Hoxa9 Glce Fbxo36 Hcfc1r1 Tm7sf2 Fdx2 Gm10717
Amotl2 Harbi1 Npm3 Pcnp Mtfr2 Prrx1 Hmgn2 Dnajc1 Ephb4 Gm10718 Cpsf6 Psmg1 Bahcc1 Lrrc17
